GO term: peroxidase activity
Species: Arabidopsis thaliana
Database: Gene Ontology annotations
Description: Catalysis of the reaction: a reduced substrate + ROOH = an oxidized substrate + ROH + H2O.
Identifier: GO:0004601
Synonyms: peroxidase reaction
Parent terms: is a antioxidant activity; is a oxidoreductase activity, acting on peroxide as acceptor
Child terms with annotated genes: catalase activity (8); glutathione peroxidase activity (9); L-ascorbate peroxidase activity (8); phospholipid-hydroperoxide glutathione peroxidase activity (2); peroxiredoxin activity (10); lactoperoxidase activity (76)
Aspect: molecular function
Evidence codes: IBA biological aspect of ancestor; IDA direct assay; IEA electronic annotation; IMP mutant phenotype; TAS traceable author statement

Genes annotated directly (22):
- 2-Cys Prx B (2-cysteine peroxiredoxin B): enables, IDA
- ANNAT1 (annexin 1): enables, IDA PMID:16153598
- APX6 (ascorbate peroxidase 6): enables, IDA PMID:25049361; IEA; IBA
- AT1G05250 (Peroxidase superfamily protein): enables, IDA PMID:25137070; IEA; IBA
- AT1G44970 (Peroxidase superfamily protein): enables, IDA PMID:30886127; IEA; IBA
- AT2G22420 (Peroxidase superfamily protein): enables, IDA PMID:27513887; IEA; IBA
- AT2G41480 (peroxidase superfamily protein): enables, IDA PMID:25137070; IEA; IBA
- AT3G11630 (Thioredoxin superfamily protein): enables, IDA PMID:12084836
- AT3G50990 (Peroxidase superfamily protein): enables, IDA PMID:23572548; IEA; IBA
- AT4G16270 (peroxidase superfamily protein): enables, IDA PMID:30886127; IEA; IBA
- AT5G39580 (Peroxidase superfamily protein): enables, IDA PMID:32771166; IEA; IBA
- AT5G51890 (Peroxidase superfamily protein): enables, TAS PMID:16446311; IEA; IBA
- AT5G64100 (Peroxidase superfamily protein): enables, IDA PMID:32771166; IEA; IBA
- AT5G64120 (Peroxidase superfamily protein): enables, IDA PMID:16551688; IDA PMID:25137070; IDA PMID:32771166; IEA; 1 more
- GPX8 (glutathione peroxidase 8): enables, IDA PMID:22773682; IEA; IBA
- PER1 (1-cysteine peroxiredoxin 1): enables, IBA
- PER4 (Peroxidase superfamily protein): enables, IDA PMID:32771166; IEA; IBA
- PRXCA (peroxidase CA): enables, IMP PMID:16889645; IEA; IBA
- PRXCB (peroxidase CB): enables, IMP PMID:16889645; IEA; IBA
- PRXIIF (peroxiredoxin IIF): enables, IDA PMID:15632145
- RCI3 (Peroxidase superfamily protein): enables, IDA PMID:12366797; IEA; IBA
- TPX2: enables, IDA

Genes annotated directly: enables, IEA; IBA (62):
- AT4G31760 (peroxidase superfamily protein)
- AT5G17820 (Peroxidase superfamily protein)
- AT3G21770 (Peroxidase superfamily protein)
- AT1G49570 (Peroxidase superfamily protein)
- GPX1 (glutathione peroxidase 1)
- AT5G58390 (Peroxidase superfamily protein)
- PRXR1 (Peroxidase superfamily protein)
- GPX5 (glutathione peroxidase 5)
- GPX6 (glutathione peroxidase 6)
- AT1G68850 (Peroxidase superfamily protein)
- GPX4 (glutathione peroxidase 4)
- PRX52 (Peroxidase superfamily protein)
- AT5G15180 (Peroxidase superfamily protein)
- TAPX (thylakoidal ascorbate peroxidase)
- AT3G01190 (Peroxidase superfamily protein)
- AT1G34510 (Peroxidase superfamily protein)
- APX2 (ascorbate peroxidase 2)
- AT4G33870 (Peroxidase superfamily protein)
- AT1G14550 (Peroxidase superfamily protein)
- AT3G17070 (Peroxidase family protein)
- AT5G24070 (Peroxidase superfamily protein)
- AT2G39040 (Peroxidase superfamily protein)
- AT3G42570 (peroxidase family protein)
- AT5G64110 (Peroxidase superfamily protein)
- AT1G05240 (Peroxidase superfamily protein)
- PER64 (Peroxidase superfamily protein)
- AT1G77100 (peroxidase superfamily protein)
- AT4G25980 (peroxidase superfamily protein)
- AT3G32980 (Peroxidase superfamily protein)
- AT5G19880 (Peroxidase superfamily protein)
- TL29 (ascorbate peroxidase 4)
- APX5 (ascorbate peroxidase 5)
- APX3 (ascorbate peroxidase 3)
- AT3G03670 (Peroxidase superfamily protein)
- AT1G71695 (Peroxidase superfamily protein)
- AT2G34060 (Peroxidase superfamily protein)
- RHS18 (root hair specific 18)
- SAPX (stromal ascorbate peroxidase)
- AT4G11290 (Peroxidase superfamily protein)
- AT4G08780 (Peroxidase superfamily protein)
- AT5G66390 (Peroxidase superfamily protein)
- AT5G06730 (Peroxidase superfamily protein)
- GPX3 (glutathione peroxidase 3)
- AT2G43480 (Peroxidase superfamily protein)
- PA2 (peroxidase 2)
- Prx37 (Peroxidase superfamily protein)
- AT2G24800 (Peroxidase superfamily protein)
- AT2G38390 (Peroxidase superfamily protein)
- AT2G18150 (Peroxidase superfamily protein)
- AT2G38380 (Peroxidase superfamily protein)
- GPX7 (glutathione peroxidase 7)
- AT4G36430 (Peroxidase superfamily protein)
- AT4G33420 (Peroxidase superfamily protein)
- AT4G26010 (Peroxidase superfamily protein)
- AT2G37130 (Peroxidase superfamily protein)
- AT1G30870 (Peroxidase superfamily protein)
- AT5G19890 (Peroxidase superfamily protein)
- GPX2 (glutathione peroxidase 2)
- APX1 (ascorbate peroxidase 1)
- AT5G58400 (Peroxidase superfamily protein)
- AT2G18140 (Peroxidase superfamily protein)
- AT2G35380 (Peroxidase superfamily protein)

Genes annotated directly: enables, IEA (24):
ALPHA DOX2, AT1G19230, AT1G24110, AT2G18980, AT3G28200, AT3G45810, AT3G49960, AT4G11230, AT4G17690, AT4G25090, AT4G30170, AT4G37520, AT4G37530, AT5G14130, AT5G40150, AT5G47000, AT5G60010, DOX1, RBOH F, RBOHA, RBOHB, RBOHD, RHD2, RHS19

Further genes annotated to more specific terms (18):
- ABCI4 (Cytochrome C assembly protein)
- ABCI5 (Cytochrome C assembly protein)
- AT1G60740 (Thioredoxin superfamily protein)
- AT1G65820 (microsomal glutathione s-transferase)
- AT1G65990 (type 2 peroxiredoxin-related / thiol specific antioxidant / mal allergen family protein)
- AT2G07773 (cytochrome B/B6 protein)
- AT3G52960 (Thioredoxin superfamily protein)
- AtMg00910
- CAT1 (catalase 1)
- CAT2
- CAT3
- ccsA (cytochrome c biogenesis protein)
- CM1 (chorismate mutase 1)
- GSTF9 (glutathione S-transferase PHI 9)
- PAP17 (purple acid phosphatase 17)
- PAP26 (purple acid phosphatase 26)
- PRXQ (Thioredoxin superfamily protein)
- TPX1 (thioredoxin-dependent peroxidase 1)
